GO term: dynein heavy chain binding
Species: Caenorhabditis elegans
Database: Gene Ontology annotations
Description: Binding to a heavy chain of the dynein complex.
Identifier: GO:0045504
Parent terms: is a protein binding
Aspect: molecular function
Evidence codes: IBA biological aspect of ancestor; ISS sequence or structural similarity

Genes annotated directly (1):
- xbx-1 (Cytoplasmic dynein 2 light intermediate chain 1): enables, IBA; ISS PMID:12802075

Genes annotated directly: enables, IBA (5):
- dli-1 (Dynein light intermediate chain)
- dyla-1 (DYnein Light chain, Axonemal p28 type)
- wdr-60 (WD Repeat protein)
- ccep-97 (Dynein axonemal light chain 1)
- dyci-1 (WD_REPEATS_REGION domain-containing protein)
